Myotis mystacinus: curated Gene Ontology annotations
Source: UniProt-GOA
Evidence codes: ISS sequence or structural similarity

mitochondrial inner membrane (cellular component, GO:0005743)
- MT-CYB (Cytochrome b): located in, ISS
